Organism: Saccharomyces cerevisiae S288C
Source: Saccharomyces Genome Database phenotype annotations

Genes whose perturbation gives this phenotype (1):
- FPR1 (peptidylprolyl isomerase FPR1): null, classical genetics PMID:1705713

Phenotype: mating response: normal
The interaction between organisms leading to mating.
